# phosphatidylethanolamine lysophospholipase A1 activity

Organism: Mus musculus
Source: Gene Ontology annotations
Aspect: molecular function
Evidence codes: IEA electronic annotation

Catalysis of the reaction: a 1-acyl-sn-glycero-3-phosphoethanolamine + H2O = sn-glycero-3-phosphoethanolamine + a fatty acid + H+.

Genes annotated directly (3):
- Aspg (asparaginase): enables, IEA
- Abhd12 (abhydrolase domain containing 12): enables, IEA
- Pnpla7 (patatin-like phospholipase domain containing 7): enables, IEA

Identifier: GO:0120559
Synonyms: phosphatidylethanolamine lysophospholipase A1-type activity
Parent terms: is a lysophospholipase A1 activity
